Organism: Mus musculus
Source: Gene Ontology annotations
Aspect: biological process
Evidence codes: ISO sequence orthology

Genes annotated directly (2):
- Ptger4 (prostaglandin E receptor 4 (subtype EP4)): involved in, ISO
- Ptger3 (prostaglandin E receptor 3 (subtype EP3)): involved in, ISO

GO term: positive regulation of substance P secretion
Any process that activates or increases the frequency, rate or extent of substance P secretion.
Identifier: GO:1904460
Synonyms: up regulation of substance P secretion; up-regulation of substance P secretion; upregulation of substance P secretion
Parent terms: is a positive regulation of peptide hormone secretion; is a regulation of substance P secretion
Regulates: positively regulates substance P secretion
Child terms with annotated genes: positive regulation of substance P secretion, neurotransmission (1)
